Organism: Homo sapiens
Source: Gene Ontology annotations
Aspect: molecular function
Evidence codes: IBA biological aspect of ancestor; IEA electronic annotation; IPI physical interaction

Genes annotated directly (1):
- IL12B (interleukin 12B): enables, IPI with UniProtKB:E7ENE1 PMID:11023671; IPI with UniProtKB:E9PGR3 PMID:11023671; IPI with IL12A PMID:11023671; IPI with UniProtKB:Q9TU27 PMID:11023671; 2 more

GO term: interleukin-12 alpha subunit binding
Binding to the alpha subunit of interleukin-12.
Identifier: GO:0042164
Synonyms: CLMFp35 binding; IL-12A binding; IL-12p35 binding; NKSFp35 binding
Parent terms: is a interleukin-12 binding
